PMC7927886-2019 239970 BOUSSAID SUPPL TABS2.xlsx-GATA1 Targets - genesets-Unnamed 5 GATA1
Homo sapiens, Enrichr library Rummagene transcription factors

Study: PMC7927886
Set type: gene sets mined from supplementary tables of open-access papers
Resource: https://rummagene.com/

Genes (17):
SASH3, GRHL2, CALCRL, CLEC10A, ICA1L, KIT, LYL1, GATA2, ANGPT1, PTPRS, GNA14, MMP14, EHF, TGM2, IQGAP2, CELA1, CDK6
